GSDMD (Homo sapiens): relations recorded in curated interaction databases

GSDMD interacts with ASPG (IntAct/BioGRID) [PMID 32296183]; ATG7 (BioGRID) [PMID 32597834]; CASP1 (IntAct) [PMID 34296442]; CASP4 (IntAct/DIP) [PMID 26375003]; CASP8 (BioGRID) [PMID 32597834]; CDC37 (BioGRID) [PMID 32597834]; CFTR (IntAct) [PMID 26618866]; EPHA1 (IntAct/BioGRID) [PMID 35384245]; HSP90AA1 (BioGRID) [PMID 32597834]; HSP90AB1 (BioGRID) [PMID 32597834]; IL1B (BioGRID) [PMID 32597834]; INTS12 (BioGRID) [PMID 35831314]; IRAK3 (BioGRID) [PMID 32597834]; KCTD6 (IntAct/BioGRID) [PMID 25416956, 31515488, 32296183]; MEOX2 (BioGRID) [PMID 32296183]; MFHAS1 (IntAct/BioGRID) [PMID 29513927]; NEDD4 (BioGRID) [PMID 32597834]; PSMA1 (IntAct/BioGRID) [PMID 32296183]; SYVN1 (BioGRID) [PMID 35115505]; TRIM67 (BioGRID) [PMID 36215168]; ZBTB33 (IntAct/BioGRID) [PMID 32296183]; ZNF426 (IntAct/BioGRID) [PMID 32296183]; ZNF558 (IntAct/BioGRID) [PMID 32296183].